retinoid metabolic process (GO:0001523)
Drosophila melanogaster, FlyEnrichr library GO Biological Process GeneRIF Predicted zscore

Set type: genes predicted for the term from their co-expression with genes already linked to it

Genes (53):
18w, Abl, Ada2a, alpha-Cat, alpha-Spec, aPKC, bowl, Brf, CG3632, Chc, Cog7, crc, dally, Dark, Dhc64C, DIP2, disp, Dredd, ds, ec, emc, Eph, Ephrin, esn, exd,
fng, Gli, Gprk2, Hem, Kdm2, klar, kug, mbc, mib1, mle, mth, Pcf11, Pkn, PlexA, PlexB, rols, sano, shg, sinu, Src42A, Sulf1, TBPH, Tnks, trio, unc-5,
vari, wnd, zfh2
